Transcription factor: TRPS1 (transcriptional repressor GATA binding 1)
Species: Homo sapiens
Database: ChEA3 tissue library, upper GI
Content: genes co-expressed with the factor in samples of this tissue

Co-expressed genes (300):
KRT20, SH3GL1P2, TPM3P7, AC109344.1, RPL7P14, CTAGE3P, RP11-618N24.1, PRMT1P1, RBPMSLP, RP5-1100E15.4, OR7E105P, IGHV7-81, MTND4P23, KLF17P1, HMGB1P23, RP3-467N11.2, RP11-665E10.5, IGKV1OR22-1, RP11-799D4.1, PHB1P13, RP11-290H9.2, MTND6P5, RP11-56M3.1, FCF1P5, RP11-321E2.6,
OR7E4P, CEACAM18, CTB-88F18.2, TAS2R46, HMGN2P13, CENPUP2, CLDN24, SIGLEC18P, AC005477.1, RP11-731D1.1, AC012513.4, EIF4EP2, AC097721.1, TYRO3P, RP11-216N14.7, TAS2R40, CICP5, FOSL1P1, AC004022.8, WASF1P1, RP11-674I16.1, KRT18P31, HMGB4, RP11-206F17.2, RP11-578F21.3,
RP11-190A12.7, NHP2P1, OR13G1, RP11-330C7.4, RP11-670N15.2, MTND3P5, RP11-108M12.2, OR52L2P, CHMP4BP1, AC018442.1, GIMAP1-GIMAP5, RP11-96J15.2, GJA1P1, TAS2R15P, RP11-925D8.3, AC007326.9, HMGB3P9, RP11-284B18.3, RNF152P1, POLR3DP1, RP11-767L7.1, TRIM31, SACK1A, RP5-837J1.1, TBCAP3,
RP11-163E9.2, RP11-214K3.5, ASNSP6, OR2A12, RIPPLY1, ZNF638, MUC17, AC133644.3, RP11-340I6.6, ZSCAN5B, RP11-73M18.11, IGHV1OR15-3, IGKV5-2, PTPN2P1, SPINK4, CUL1P1, RPS15AP16, NR1I2, CEP295NL, RPL30P13, KRT8P6, SIRPG, HMGN2P9, KRT8P1, AGKP1,
PCDHGB3, RP5-1041C10.3, U51561.1, OR10AC1, SLC2A3P2, RP11-417N10.5, KRT8P31, NHERF4, ARL13A, RP11-1094M14.7, RP11-762B21.5, OMP, YRDCP2, RP11-342F17.2, RP11-635N19.2, AC005077.8, NARS1P2, MTATP6P15, NRBF2P5, TLK1P1, ZNF354B, TRIM15, CYP2A7, RP11-1H15.1, PSMD4P1,
EIF4HP1, RP11-95J11.1, RHBDF1P1, TRBV29OR9-2, CHAD, OR51M1, ADAMTS9, VN1R21P, RP11-346C16.2, SMCO2, RP11-314N13.10, RP11-71B7.1, MTATP6P26, RP11-640B6.1, UGT1A13P, SUMO2P1, CDHR2, FTH1P2, RP11-241F15.1, ST13P15, RP11-400G3.5, RP11-263K4.1, CRIPTOP6, SEC13P1, SLC4A7,
RP11-250H24.6, MTND5P30, TPI1P4, LINC00265-3P, GOT2P3, TNRC18P1, DTX2P1, TECTB, SMG1P3, TRANK1, SAPCD2P3, FER1L6, GAPDHP51, RP11-397J20.1, RALGAPA1P1, RP11-411G7.2, GOLGA6L17P, ZZEF1, IGHV3-41, GSTM3P2, UTRN, GS1-115G20.2, RHOXF1, MUC5B, RP11-432N13.2,
RP11-172C16.4, MYO7B, IGKV3D-15, EIF4BP8, MUCL3, RP11-317F20.2, OR7E10P, CDSN, AK3P5, WDR74, RNF148, GOLGB1, RP11-737O24.3, KRT8P4, PSG3, OR7E7P, BTBD6P1, HSPA8P15, MTCO3P11, RHOT1P1, ERHP1, RP11-49I11.2, SDHAP2, KRT8P38, RP11-1236K1.8,
BAIAP2L2, KIF13B, GPT, FCGBP, CTD-2583A14.10, NRSN1, CTD-3214H19.16, ZNF511-PRAP1, RP11-155G14.5, CTD-2540L5.9, NANOGP5, STUM, RP11-321E2.5, AC073464.11, RPS3P2, RP11-1148O4.1, ANKRD30BL, RP11-89K10.2, RP11-631M6.2, ARHGEF10L, NXPE4, VPS26AP1, IKBKGP1, RP11-208G20.3, ALPI,
MESTP1, DST, SYCN, PATJ, MYO9B, PLLP, SMG1, GOLGA4, PCK1, SYNE2, MTND1P11, CAPN8, BCAS1, PVRIG2P, UBR3, REPS2, CDC42EP3P1, MTRNR2L8, NEBL, MYO18A, TRAPPC10, NPIPB9, TMEM72, RP11-15J10.9, CYP3A5,
MUC2, DADB-127H9.10, TEP1, DDI1, NLRC5, RP4-593M8.1, UGT1A4, CD2AP, RPSAP16, HIRAP1, SMG1P4, TAS2R19, FRYL, ARHGAP26, PKD1P1, AC073150.6, AC019070.1, RNF133, ATP2A3, RP11-77K12.1, MTND4P14, RP11-613E4.4, TPM3P1, GBP2, AC017028.1,
OR4F5, MYH14, MTCO3P29, GSG1L, PGAM1P6, PRB1, PCDHGA4, CHD2, MLN, ABCC3, FKBP1AP2, AC007386.3, DNAJB3P, AC013262.1, RP11-767N6.2, RP11-823P9.3, RP11-255H23.5, RP11-479F13.1, RP13-104F24.1, ZFHX3, RPL23AP86, DUSP8P2, TPM3P8, KCNA6, AMN
